Organism: Sus scrofa
Source: Gene Ontology annotations
Aspect: biological process
Evidence codes: IBA biological aspect of ancestor; IEA electronic annotation; ISS sequence or structural similarity

Genes annotated directly (2):
- THPO (thrombopoietin): involved in, IEA; ISS
- ZFPM1 (zinc finger protein, FOG family member 1): involved in, IBA

Genes annotated directly: involved in, IEA (6):
GATA1, TAL1, MAF, MXRA7, MPIG6B, BLVRB

Further genes annotated to more specific terms (5):
GP1BB, KIT, MED1, PIP4K2A, SH2B3

GO term: megakaryocyte differentiation
The process in which a myeloid precursor cell acquires specializes features of a megakaryocyte.
Identifier: GO:0030219
Synonyms: megakaryocyte cell differentiation
Parent terms: is a myeloid cell differentiation
Child terms with annotated genes: megakaryocyte development (7)
